Organism: Rattus norvegicus
Source: PTMsigDB
Category: kinase substrate sites curated by PhosphoSitePlus

Substrates and sites (3):
- Pdia3 (protein disulfide isomerase family A, member 3): Y467; Y454; Y445
- Ptk2 (protein tyrosine kinase 2): Y577; Y576
- Syk (spleen associated tyrosine kinase): Y346

Kinase: LYN/Lyn
